iModulon: His-tRNA iModulon
Species: Escherichia coli K-12 MG1655
Database: iModulonDB, dataset precise278
Regulator: His-tRNA
Function: Histidine biosynthesis
Category: Amino Acid and Nucleotide Biosynthesis
Overlap with the known regulon: precision 89%, recall 100%
Method: independent component analysis of an RNA expression compendium
Expression variance explained: 0.21%

Member genes:
- hisG (b2019): ATP phosphoribosyltransferase [Nucleotide transport and metabolism]
- hisD (b2020): histidinal/histidinol dehydrogenase [Amino acid transport and metabolism]
- hisC (b2021): histidinol-phosphate aminotransferase [Amino acid transport and metabolism]
- hisB (b2022): imidazoleglycerol-phosphate dehydratase/histidinol-phosphatase [Amino acid transport and metabolism]
- hisH (b2023): imidazole glycerol phosphate synthase subunit HisH [Amino acid transport and metabolism]
- hisA (b2024): 1-(5-phosphoribosyl)-5-[(5-phosphoribosylamino)methylideneamino]imidazole-4-carboxamide isomerase [Amino acid transport and metabolism]
- hisF (b2025): imidazole glycerol phosphate synthase subunit HisF [Amino acid transport and metabolism]
- hisI (b2026): putative bifunctional phosphoribosyl-AMP cyclohydrolase/phosphoribosyl-ATP pyrophosphatase [Nucleotide transport and metabolism]
- serB (b4388): phosphoserine phosphatase [Amino acid transport and metabolism]
